DMTF1 (cyclin D binding myb like transcription factor 1)
Homo sapiens, LncTarD

Positively regulated targets (1):
- FUT4 (fucosyltransferase 4): Osteoporosis, ceRNA(miR-125a-5p), cell proliferation(+);cell migration(+); PMID 32670359
